# Lung Diseases, Interstitial

Organism: Homo sapiens
Source: DisGeNET, all sources
Class: Disease or Syndrome

Score 0.3 or more (4):
- SFTPC (surfactant protein C)
- COPA (coat protein complex I subunit alpha)
- FARSB (phenylalanyl-tRNA synthetase subunit beta)
- SOD2 (superoxide dismutase 2)

Score 0.1 to 0.3 (54):
- IL1A (interleukin 1 alpha)
- IL18 (interleukin 18)
- CCL2 (C-C motif chemokine ligand 2)
- MUC5B (mucin 5B, oligomeric mucus/gel-forming)
- HLA-DRB1 (major histocompatibility complex, class II, DR beta 1)
- SFTPB (surfactant protein B)
- ITGA3 (integrin subunit alpha 3)
- STING1 (stimulator of interferon response cGAMP interactor 1)
- MUC2 (mucin 2, oligomeric mucus/gel-forming)
- NKX2-1 (NK2 homeobox 1)
- MARS1 (methionyl-tRNA synthetase 1)
- ABCA3 (ATP binding cassette subfamily A member 3)
- SCARB2 (scavenger receptor class B member 2)
- DSP (desmoplakin)
- EGFR (epidermal growth factor receptor)
- ERF (ETS2 repressor factor)
- GBA1 (glucosylceramidase beta 1)
- IVD (isovaleryl-CoA dehydrogenase)
- MAPT (microtubule associated protein tau)
- MUC1 (mucin 1, cell surface associated)
- NSF (N-ethylmaleimide sensitive factor, vesicle fusing ATPase)
- SFTPD (surfactant protein D)
- SMPD1 (sphingomyelin phosphodiesterase 1)
- TRIM21 (tripartite motif containing 21)
- WNT3 (Wnt family member 3)
- ZKSCAN1 (zinc finger with KRAB and SCAN domains 1)
- AP3D1 (adaptor related protein complex 3 subunit delta 1)
- FAM13A (family with sequence similarity 13 member A)
- AKAP13 (A-kinase anchoring protein 13)
- ATP11A (ATPase phospholipid transporting 11A)
- CTNNA3 (catenin alpha 3)
- TOLLIP (toll interacting protein)
- MYNN (myoneurin)
- BTNL2 (butyrophilin like 2)
- INPP5E (inositol polyphosphate-5-phosphatase E)
- IFIH1 (interferon induced with helicase C domain 1)
- CSMD1 (CUB and Sushi multiple domains 1)
- DEPTOR (DEP domain containing MTOR interacting protein)
- STN1 (STN1 subunit of CST complex)
- ACTRT3 (actin related protein T3)
- DISP2 (dispatched RND transporter family member 2)
- DPP9 (dipeptidyl peptidase 9)
- LINC02210 (long independently transcribed non-coding RNA 2210)
- LRRC34 (leucine rich repeat containing 34)
- SPPL2C (signal peptide peptidase like 2C)
- RNF168 (ring finger protein 168)
- COPD (Pulmonary disease, chronic obstructive, severe early-onset)
- KANSL1 (KAT8 regulatory NSL complex subunit 1)
- KRTAP5-4 (keratin associated protein 5-4)
- ADAMTS7P4 (ADAMTS7 pseudogene 4)
- MAPT-AS1 (MAPT antisense RNA 1)
- TSBP1-AS1 (TSBP1 and BTNL2 antisense RNA 1)
- LINC02210-CRHR1 (LINC02210-CRHR1 readthrough)
- LINC02689 (long independently transcribed non-coding RNA 2689)

Score below 0.1, mostly text-mined (261):
CRP, ALK, TNF, CHI3L1, RASA1, RGS6, PLF, CEL, PRTN3, RIEG2, SLC27A5, DCPS, SLURP1, PARP9, PAH, CCL18, TGFB1, SMUG1, TRIM33, RBM45, ACR, CSF2, IFNG, IL1B, IL2,
CXCL8, IL17A, MMP7, PROS2P, ADAM17, TERT, TNFSF13B, MORC3, PADI4, CD274, CYCS, SFTPA1, SFTPA2, ABCA4, ALB, BLK, CAV1, MS4A1, COX8A, CRYGD, FLI1, FLNA, GPT, HARS1, HSPA4,
IFNA1, IFNA13, IGF1, IL4, IL6, IL10, CXCL10, IRF5, LOXL2, ROS1, CX3CL1, TFF1, TP53, WNT5A, AP3B1, CXCL13, BTG3, CNTRL, CDC42EP1, HARS2, CABIN1, PADI3, KRT20, FEV, IL33,
PLEKHM3, ACTB, ADH5, ADM, AKT1, ALOX5, ALOX5AP, AIRE, FAS, AQP4, ATF3, BCL2, BDNF, KLF5, CALR, CANX, CD14, CD19, CD22, CD40LG, CD53, CENPB, CHIT1, CCR3, COL4A5,
CPOX, CSF2RA, CCN2, CTNNB1, CX3CR1, CYP2B6, DNASE1L3, SLC26A3, EGF, EIF2B1, ELN, ETS1, FBN1, FCER2, FCGR2B, FCN2, FGF2, FOXF1, FOLR2, FOSL2, GH1, GLRX, GPR15, GSTM1, HCRT,
HDAC2, HGF, HLA-B, HLA-DPB1, HLA-DRB5, HPS1, HSPA1A, HSPA1B, HSP90AA1, HSPG2, ICAM1, ICAM2, IDUA, IL1RN, IL15, ITGAE, ITGAM, KIT, KRT7, KRT14, LGALS1, LYZ, MATN1, MMP1, MMP9,
MPO, MRC1, MSN, MST1, MUC5AC, NARS1, NTF3, PDGFA, PGA5, PLG, SERPINF2, PSMB2, PTPRC, BRD2, S100A9, SAFB, CCL3, CCL5, CCL17, CCL21, SELPLG, SNRNP70, SPP1, SSTR2, STAT3,
STAT4, TAL1, TRB, TGFA, TGFBR1, TNFRSF1A, TNFRSF1B, TTF1, VCAM1, VEGFA, EZR, VTN, VWF, CXCR4, HMGA2, SEMA7A, FCN3, EIF2B4, EIF2B2, EIF2S2, LRRFIP1, CD163, PPIG, COX5A, NTN1,
ITM2B, CXCL14, CCS, PLXNC1, TRAIP, YAP1, POSTN, CXCR6, CD226, LILRB1, CNMD, PSIP1, WDHD1, PADI2, BICD2, BRD4, SEC14L2, IL17RA, PRPF31, HPGDS, TRBV28, TRBV20-1, TRBV3-1, FOXP3, SCLY,
MPC1, TLR9, BANK1, RNPC3, CXCL16, ACE2, NOD2, PINK1, FSD1, SLC2A10, MAP1LC3B, FSD1L, SLA2, NT5C1A, TSLP, HPS4, BPIFB1, PIK3IP1, FOXP4, C11orf40, IL34, SPAAR, GLIS3, MIR200C, MIR214,
MIR7-1, MIR7-2, MIR7-3, PGA3, PGA4, NCF1, PSS, ERVK-2, ERVK-12, ERVK-22, ERVK-11

UMLS: C0206062
